# Ragulator complex

Organism: Sus scrofa
Source: Gene Ontology annotations
Aspect: cellular component
Evidence codes: IBA biological aspect of ancestor; IEA electronic annotation; ISS sequence or structural similarity

A vacuolar membrane-anchored guanine nucleotide exchange factor (GEF) complex for the Rag GTPases (Gtr1-Gtr2 GTPase complex GO:1990131) in TORC1 signaling pathway. In human, Ragulator is comprised of the membrane anchor subunit LAMTOR1 (Meh1p in S. cerevisiae, Lam1 in S. pombe), a GEF subunit LAMTOR2 ( Slm4 in S. cerevisiae , Lam2 in S. pombe ) , LAMTOR3 (no S. cerevisiae ortholog identified, Lam3 in S. pombe) , LAMTOR4 (no S. cerevisiae ortholog identified, Lam4 in S. pombe), and LAMTOR5 (no S. cerevisiae or S. pombe ortholog identified).

Genes annotated directly (7):
- LAMTOR2 (late endosomal/lysosomal adaptor, MAPK and MTOR activator 2): part of, IBA; IEA
- LAMTOR3 (late endosomal/lysosomal adaptor, MAPK and MTOR activator 3): part of, IBA; IEA
- SLC38A9 (solute carrier family 38 member 9): colocalizes with, IEA
- A0A5G2Q9Z5: part of, IBA
- LAMTOR1 (late endosomal/lysosomal adaptor, MAPK and MTOR activator 1): part of, IEA; IBA
- LAMTOR4 (late endosomal/lysosomal adaptor, MAPK and MTOR activator 4): part of, IEA; IBA
- LAMTOR5 (late endosomal/lysosomal adaptor, MAPK and MTOR activator 5): part of, IEA; ISS

Identifier: GO:0071986
Synonyms: MAPKSP1/ROBLD3/C11orf59 complex; Rag GEF
Parent terms: is a guanyl-nucleotide exchange factor complex; is a membrane protein complex; part of vacuolar membrane
